Organism: Bos taurus
Source: Gene Ontology annotations
Aspect: cellular component
Evidence codes: IBA biological aspect of ancestor; IEA electronic annotation; ISS sequence or structural similarity

Genes annotated directly (3):
- SPAG16 (sperm associated antigen 16): located in, IEA
- SPAG17 (sperm associated antigen 17): is active in, IBA | located in, IEA
- SPEF1 (sperm flagellar 1): located in, ISS

Further genes annotated to more specific terms (1):
CCDC13

GO term: axonemal central apparatus
Part of the 9+2 axoneme, that occurs in most motile cilia, consisting of the pair of two single central microtubules and their associated structures which include the central pair projections, the central pair bridges linking the two tubules, and the central pair caps which are attached to the distal or plus ends of the microtubules.
Identifier: GO:1990716
Parent terms: is a cellular anatomical structure; part of axoneme
Child terms with annotated genes: axonemal central pair (1)
